Organism: Gallus gallus
Source: Gene Ontology annotations
Aspect: molecular function
Evidence codes: IEA electronic annotation

Genes annotated directly (2):
- PWWP2B (PWWP domain containing 2B): enables, IEA
- ZNF827 (zinc finger protein 827): enables, IEA

GO term: NuRD complex binding
Binding to a NuRD complex.
Identifier: GO:0120325
Parent terms: is a protein-containing complex binding
